Organism: Homo sapiens
Source: RegNetwork

Targets (4):
PTGER2 PTGS2 SET PTPA

Regulator: SETBP1 (SET binding protein 1)
